Organism: Gallus gallus
Source: Gene Ontology annotations
Aspect: biological process
Evidence codes: IEA electronic annotation

Genes annotated directly (1):
- FOXB1 (forkhead box B1): involved in, IEA

GO term: inferior colliculus development
The process whose specific outcome is the progression of the inferior colliculus over time, from its formation to the mature structure. The inferior colliculus (IC) (Latin, lower hill) is the principal midbrain nucleus of the auditory pathway and receives input from several more peripheral brainstem nuclei in the auditory pathway, as well as inputs from the auditory cortex. The inferior colliculus has three subdivisions: the central nucleus (CIC), a dorsal cortex (DCIC) by which it is surrounded, and an external cortex (ICX) which is located laterally.
Identifier: GO:0061379
Parent terms: is a animal gross anatomical part developmental process; part of corpora quadrigemina development
